Disease: salivary gland adenoid cystic carcinoma
Species: Danio rerio
Database: Alliance of Genome Resources disease annotations
Description: A salivary gland carcinoma that is characterized by a distinctive pattern in which abnormal nests or cords of epithelial cells surround and/or infiltrate ducts or glandular structures within the affected organ. These structures are typically filled with a mucous-like material or contain abnormal fibrous membranes.
Identifier: DOID:4866
Synonyms: adenoid cystic cancer
Parent terms: is a salivary gland carcinoma; is a adenoid cystic carcinoma
Evidence codes: IEA electronic annotation

Associated genes (3):
- mtus1b (microtubule associated tumor suppressor 1b): marker via orthology, IEA based on MTUS1 (Hsa)
- uchl1 (ubiquitin carboxyl-terminal esterase L1 (ubiquitin thiolesterase)): implicated via orthology, IEA based on UCHL1 (Hsa)
- mtus1a (microtubule associated tumor suppressor 1a): marker via orthology, IEA based on MTUS1 (Hsa)
